xenophagy
Macaca mulatta, Gene Ontology annotations

The selective degradation of intracellular pathogen or some part of an intracellular pathogen (e.g. viral capsid) by macroautophagy.

Identifier: GO:0098792
Parent terms: is a macroautophagy; part of defense response to other organism
Aspect: biological process
Evidence codes: IBA biological aspect of ancestor; IEA electronic annotation

Genes annotated directly (2):
- CALCOCO2 (calcium binding and coiled-coil domain 2): involved in, IEA; IBA
- LGALS8 (galectin 8): involved in, IEA
